# sstr4

Organism: Homo sapiens
Source: Harmonizome dataset GeneRIF Biological Term Annotations
Set type: biological term
Association: gene-biological term associations from literature-supported statements describing functions of genes
Measurement: association by literature curation

somatostatin receptor 4. Somatostatin acts at many sites to inhibit the release of many hormones and other secretory proteins. The biologic effects of somatostatin are probably mediated by a family of G protein-coupled receptors that are expressed in a tissue-specific manner. SSTR4 is a member of the superfamily of receptors having seven transmembrane segments and is expressed in highest levels in fetal and adult brain and lung. [provided by RefSeq, Jul 2008] (NCBI Entrez Gene Database, 6754)

Genes (6):
- DPP4 (dipeptidyl peptidase 4)
- SSTR1 (somatostatin receptor 1)
- SSTR2 (somatostatin receptor 2)
- SSTR3 (somatostatin receptor 3)
- SSTR4 (somatostatin receptor 4)
- SSTR5 (somatostatin receptor 5)
